ZNF727 (zinc finger protein 727)
Homo sapiens, ChEA3 tissue library, cervix

Content: genes co-expressed with the factor in samples of this tissue

Co-expressed genes (300):
RSU1P3, CADM3, ANTXRLP1, REG3A, PRSS2, ACSM5P1, CTD-2285G11.1, IGKJ2, IGKJ1, NUS1P2, MUC22, H3P4, MGAM2, TRGV1, RP11-65B7.2, PGAM2, PRSS51, UGT2A3, CSPG4P5, LDC1P, BMS1P21, MRPL42P4, GPR79P, OR5BT1P, RP11-15B24.3,
RNF186, MYCN, FXYD6-FXYD2, FAM3D, TRBV27, RP11-382B18.5, CEACAM20, AC096579.13, DEFB109B, RP11-433C9.3, DEFB109A, PNOC, DEFB109D, AC023908.1, ZNF705A, AC016582.2, PTP4A1P6, AC005779.2, RP11-522B15.6, SIGLEC6, RP11-885B4.2, UBE2Q2P6, IDSP1, RP11-182J1.14, AC055876.1,
RP11-141C7.2, RFLNA, AL365273.1, RP11-206L10.8, RP11-369J21.13, PPP1R2P2, ACR, UBE2Q2P11, OR52V1P, H3-7, RP11-404P21.9, OR2A1, RP11-166N6.3, SPDYE18, GPAA1P1, SHISA6, GUCY2C, RP5-937E21.8, CYP4F24P, CDR1, PFN1P4, RP11-508N22.9, MRPL35P3, HMGN2P15, SAA2-SAA4,
DLGAP2, NTF3, GOLGA8M, AC131097.4, AC004381.8, TMEM238L, CLDN34, RP11-574E24.3, INHCAP, LINC02572, OR7E101P, ADH1C, RAB44, RP11-481L19.3, TDH, RP11-741G21.1, CTD-2547E10.6, PFN1P3, RP11-73B2.6, KRTDAP, RP11-403I13.9, RP11-96C23.11, PGBD4P3, RP11-236F9.2, CRNN,
AC130709.1, HCG22, RP11-303G3.6, ACSM1, RP11-113C12.4, RP11-402G3.5, DSG1, SYT14P1, RP11-1036E20.7, ACSM5, CFAP99, CCDC179, IGKJ4, SMIM10L2A, CCDC196, OR5BK1P, FXYD2, PARP4P3, NRXN1, PFN1P10, FAM238A, RP11-343C2.7, CDX1, RP11-119J18.1, FAM90A2P,
ADAM20P1, CFAP47, RP1-131F15.2, PKHD1L1, AC007875.2, ANKRD62P1, ADAD2, CYP4F25P, MIPEPP3, ADH1A, UBE2Q2P16, RP11-266K4.1, PAH, GCSHP3, RP11-301M17.1, PPP1R2P1, CTD-2313N18.7, KRT1, TRIM26BP, PLAC9, RP11-613H2.1, GLUD1P2, RP11-98L12.2, DPYS, HMGN2P38,
PFN1P8, RP11-403I13.4, RP11-23J9.7, GRIFIN, RP13-210D15.4, RP13-33H18.1, RP11-844P9.2, AC090958.5, RTL1, GLUD1P6, RP11-505K9.4, NKX6-2, BP-2171C21.2, TRGV2, ACOT6, SIGLEC17P, RP11-690I21.3, MYBPC1, CTD-2104P17.1, RP11-481L19.2, RP11-307N16.6, RP11-100G15.10, TSPEAR, SPINK7, OR5AH1P,
AC144568.4, PRAC2, TSSK1B, RP4-809F18.1, TTC36, MUC3A, TBC1D26, PPP1R2B, CTD-2666L21.1, UGT2B7, CYP2G1P, FAM90A12, SSPOP, RP11-231C14.6, RP11-123K3.4, MS4A15, PDE4DIPP4, TAS2R12P, MTTP, STAB2, SCGB2A2, RNY4P13, CRHBP, LINC02881, RP11-81A22.5,
ADAMTS19, MUCL3, ABCB1, RBBP4P2, FAM90A1, RP11-74M13.5, WEE2, FAM86FP, FAM187B2P, HMGN2P35, CH17-385C13.2, RP11-340E6.1, LCE3D, XKR7, RP11-403P17.5, YWHAEP7, IFITM4P, ITLN2, FMO2, KCNK4, GS1-259H13.13, ANKFN1, AKAP17BP, RP13-210D15.9, ZNF729,
ERLEC1P1, SNX18P26, TEX26, AC213203.1, PFN1P6, ERICH6, SFTA2, KRTAP5-2, PDZK1P1, FIGNL2, RP11-262H14.11, CTC-250P20.2, RP11-1223D19.1, RP11-211N8.3, ACSM4, TMEM191B, CA3, FOXD3, RP11-84A14.6, AP002884.2, CAPN3, RP11-848G14.2, LAMP5, SRD5A2, SMURF2P1,
AF011889.5, HSFY2, RP11-478C6.2, TUBA3D, KRT18P60, IGHE, OR52H2P, RPL23AP51, FOXS1, HMGB1P35, RP11-402G3.3, FAM91A3P, MBL3P, TMC3, GXYLT1P4, OR5BA1P, RP11-294C11.9, ALDH3B2, RP1-172N19.1, RP11-472I20.5, RPL13P6, RAB40AL, BMS1P7, ARSL, ADGRF5,
RPL13, KCNJ10, LILRP2, RP11-848P1.9, RP11-506K19.1, RP11-343C2.9, RP11-672F9.1, RP11-1223D19.2, CALCB, RPS3AP34, THBS4, PLGLB2, RP11-553K23.2, SLC6A21P, KIF28P, HMGN2P27, LRCOL1, REP15, CH17-13I23.3, ENPP7P2, SMIM10L2B, FEZF2, OR6F1, RPSAP41, FXYD6
